icosanoid transmembrane transporter activity (GO:0071714)
Homo sapiens, miEAA, GO Annotations indirect mature

microRNAs (4):
hsa-miR-192-5p, hsa-miR-335-5p, hsa-miR-197-3p, hsa-miR-124-3p
